Organism: Mus musculus
Source: Alliance of Genome Resources curated wild-type expression
Aspect: anatomical structure

Genes expressed here (21):
- Sncg (synuclein, gamma): (TS27, immunohistochemistry) PMID:14585981; (TS26, immunohistochemistry) PMID:14585981; 1 more
- Sv2a (synaptic vesicle glycoprotein 2a): (TS28, immunohistochemistry) PMID:23937191; (TS27, immunohistochemistry) PMID:23937191
- Sema4f (sema domain, immunoglobulin domain (Ig), TM domain, and short cytoplasmic domain): (TS27, immunohistochemistry) PMID:21945643
- Plp1 (proteolipid protein (myelin) 1): (TS28, immunohistochemistry) PMID:12966208
- Phox2a (paired-like homeobox 2a): (TS27, immunohistochemistry) PMID:9374403
- Prss12 (serine protease 12 neurotrypsin (motopsin)): (TS28, RNA in situ) PMID:10095086
- Ostf1 (osteoclast stimulating factor 1): (TS28, knock-in reporter) PMID:28936620
- Chat (choline O-acetyltransferase): (TS28, immunohistochemistry) PMID:14585981
- Phox2b (paired-like homeobox 2b): (TS27, immunohistochemistry) PMID:9374403
- Cbln1 (cerebellin 1 precursor protein): (TS28, RNA in situ) PMID:16930405
- Nr3c2 (nuclear receptor subfamily 3, group C, member 2): (TS27, immunohistochemistry) PMID:11338179; (TS28, immunohistochemistry) PMID:11338179
- Usp25 (ubiquitin specific peptidase 25): (TS24, RNA in situ) PMID:10644437
- Galnt17 (polypeptide N-acetylgalactosaminyltransferase 17): (TS28, RNA in situ) PMID:7808217
- Trmt1l (tRNA methyltransferase 1 like): (TS28, knock-in reporter) PMID:17198746
- Hip1r (huntingtin interacting protein 1 related): (TS28, RNA in situ) PMID:24712472
- Stx12 (syntaxin 12): (TS26, immunohistochemistry) PMID:12172780; (TS28, immunohistochemistry) PMID:12172780; 1 more
- Hapln4 (hyaluronan and proteoglycan link protein 4): (TS28, RNA in situ) PMID:14550776; (TS28, immunohistochemistry) PMID:14550776
- Lingo1 (leucine rich repeat and Ig domain containing 1): (TS27, immunohistochemistry) PMID:18186492; (TS28, immunohistochemistry) PMID:18186492; 1 more
- Cbln4 (cerebellin 4 precursor protein): (TS28, RNA in situ) PMID:16930405
- Prph (peripherin): (TS27, RNA in situ) PMID:9374403
- Prmt8 (protein arginine N-methyltransferase 8): (TS28, immunohistochemistry) PMID:19576965

Structure: oculomotor nucleus
Identifier: EMAPA:35605
Parent terms: is a brainstem nucleus; part of midbrain tegmentum
